Fc-epsilon receptor I complex (GO:0032998)
Homo sapiens, miEAA, GO Annotations indirect mature

microRNAs (3):
- hsa-miR-1225-3p
- hsa-miR-26b-5p
- hsa-miR-335-5p
